Organism: Homo sapiens
Source: GenCC gene-disease validity submissions

Genes (1):
- FZD6 (frizzled class receptor 6): definitive (autosomal recessive, G2P) PMID:21665003

Disease: nonsyndromic congenital nail disorder 1
Identifier: MONDO:0008060
